microRNA set: L-alpha-amino acid transmembrane transport (GO:1902475)
Species: Homo sapiens
Database: miEAA, GO Annotations indirect mature

microRNAs (124):
hsa-miR-6074, hsa-miR-2113, hsa-miR-4743-3p, hsa-miR-181d-3p, hsa-miR-548m, hsa-miR-185-5p, hsa-miR-4728-5p, hsa-miR-513b-5p, hsa-miR-4300, hsa-miR-149-3p, hsa-miR-1275, hsa-miR-5698, hsa-miR-6868-3p, hsa-miR-6770-3p, hsa-miR-369-3p, hsa-miR-663a, hsa-miR-484, hsa-miR-506-5p, hsa-miR-4517, hsa-miR-5010-5p, hsa-miR-4667-5p, hsa-miR-6825-5p, hsa-miR-4706, hsa-miR-6784-5p, hsa-miR-215-3p,
hsa-miR-125b-2-3p, hsa-miR-6870-5p, hsa-miR-6832-3p, hsa-miR-6883-5p, hsa-miR-335-3p, hsa-miR-3144-5p, hsa-miR-570-5p, hsa-miR-3688-3p, hsa-miR-335-5p, hsa-miR-877-3p, hsa-miR-3671, hsa-miR-4730, hsa-miR-6773-3p, hsa-miR-7111-5p, hsa-miR-570-3p, hsa-miR-329-5p, hsa-miR-7160-3p, hsa-miR-374a-5p, hsa-miR-5591-5p, hsa-miR-4723-5p, hsa-miR-6124, hsa-miR-4749-5p, hsa-let-7b-5p, hsa-miR-625-5p, hsa-miR-136-5p,
hsa-miR-3679-3p, hsa-miR-363-5p, hsa-miR-4680-5p, hsa-miR-6880-5p, hsa-miR-892c-5p, hsa-miR-212-5p, hsa-miR-8072, hsa-miR-6804-5p, hsa-miR-4726-3p, hsa-miR-4700-5p, hsa-miR-4644, hsa-miR-6756-5p, hsa-miR-1277-5p, hsa-miR-5692b, hsa-miR-1908-5p, hsa-miR-6766-5p, hsa-miR-4665-5p, hsa-miR-6787-5p, hsa-miR-1343-5p, hsa-miR-8089, hsa-miR-920, hsa-miR-637, hsa-miR-4639-5p, hsa-miR-4457, hsa-miR-30a-5p,
hsa-miR-6851-3p, hsa-miR-5192, hsa-miR-3189-3p, hsa-miR-3148, hsa-miR-5590-3p, hsa-miR-6745, hsa-miR-6748-5p, hsa-miR-1293, hsa-miR-1307-3p, hsa-miR-5008-5p, hsa-miR-4652-3p, hsa-miR-4716-5p, hsa-miR-4483, hsa-miR-889-3p, hsa-miR-3960, hsa-miR-7155-5p, hsa-miR-939-5p, hsa-miR-6888-3p, hsa-miR-6847-3p, hsa-miR-205-5p, hsa-miR-4317, hsa-miR-16-5p, hsa-miR-4525, hsa-miR-6785-5p, hsa-miR-548ag,
hsa-miR-548ai, hsa-miR-142-5p, hsa-miR-218-5p, hsa-miR-4306, hsa-miR-374b-5p, hsa-miR-3616-3p, hsa-miR-6726-5p, hsa-miR-4467, hsa-miR-330-5p, hsa-miR-8076, hsa-miR-31-3p, hsa-miR-326, hsa-miR-607, hsa-miR-320d, hsa-miR-578, hsa-miR-4446-5p, hsa-miR-6889-5p, hsa-miR-548ba, hsa-miR-5583-3p, hsa-miR-5692c, hsa-miR-4655-5p, hsa-miR-6777-5p, hsa-miR-514a-5p, hsa-miR-340-5p
